lymphoplasmacytic lymphoma
Danio rerio, Alliance of Genome Resources disease annotations

A B-cell lymphoma characterized by the accumulation of monoclonal cells in the bone marrow and peripheral lymphoid tissues, and associated with the production of serum immunoglobulin M (IgM) monoclonal protein.

Identifier: DOID:0060901
Synonyms: familial Waldenstrom's macroglobulinaemia; familial Waldenstrom macroglobulinaemia; familial Waldenstrom macroglobulinemia; familial Waldenstroms macroglobulinaemia; immunocytoma; lymphoplasmacytic lymphoma with IgM gammopathy
Parent terms: is a lymphoproliferative syndrome; is a vascular hemostatic disease; is a plasma cell neoplasm; is a B-cell lymphoma; is a Paraproteinemias; is a macroglobulinemia
Evidence codes: IEA electronic annotation

Associated genes (9):
- irf4b (interferon regulatory factor 4b): marker via orthology, IEA based on IRF4 (Hsa)
- gpx3 (glutathione peroxidase 3): marker via orthology, IEA based on GPX3 (Hsa)
- cxcr4b (C-X-C motif chemokine receptor 4b): implicated via orthology, IEA based on CXCR4 (Hsa)
- irf4a (interferon regulatory factor 4a): marker via orthology, IEA based on IRF4 (Hsa)
- il6 (interleukin 6 (interferon, beta 2)): implicated via orthology, IEA based on IL6 (Hsa)
- il10 (interleukin 10): implicated via orthology, IEA based on IL10 (Hsa)
- myd88 (MYD88 innate immune signal transduction adaptor): implicated via orthology, IEA based on MYD88 (Hsa)
- irf4l (interferon regulatory factor 4 like): marker via orthology, IEA based on IRF4 (Hsa)
- cxcr4a (C-X-C motif chemokine receptor 4a): implicated via orthology, IEA based on CXCR4 (Hsa)
